Organism: Homo sapiens
Source: Gene Ontology annotations
Aspect: biological process
Evidence codes: IEA electronic annotation; ISS sequence or structural similarity

Genes annotated directly (1):
- CRB2 (crumbs cell polarity complex component 2): involved in, ISS; IEA

GO term: ingression involved in gastrulation with mouth forming second
The migration of individual cells into the embryo involved in deuterostomic gastrulation.
Identifier: GO:0055111
Parent terms: is a cell migration involved in gastrulation; part of gastrulation with mouth forming second
